Disease: pancreatic acinar cell adenocarcinoma
Species: Xenopus laevis
Database: Alliance of Genome Resources disease annotations
Description: A pancreatic adenocarcinoma that has material basis in cells with morphological resemblance to acinar cells and is associated with increased serum lipase.
Identifier: DOID:5742
Synonyms: pancreatic acinar cell carcinoma
Parent terms: is a acinar cell carcinoma; is a pancreatic adenocarcinoma
Evidence codes: IEA electronic annotation

Associated genes (2):
- braf.S (B-Raf proto-oncogene, serine/threonine kinase S homeolog): implicated via orthology, IEA based on BRAF (Hsa)
- braf.L (B-Raf proto-oncogene, serine/threonine kinase L homeolog): implicated via orthology, IEA based on BRAF (Hsa)
